# mitotic metaphase chromosome recapture

Organism: Candida dubliniensis CD36
Source: Gene Ontology annotations
Aspect: biological process
Evidence codes: IEA electronic annotation

A mechanism to recapture 'lost' chromosomes (chromosomes which have become detached from the spindle) during metaphase of mitotic chromosome segregation. Chromosomes with unattached kinetochores are migrated along (non polar) spindle microtubules to the mitotic spindle pole body by a combination of microtubule depolymerisation and 'kinetochore sliding' (migration of the chromosome along the microtubule). The chromosome subsequently migrates along the polar spindle microtubule to the metaphase plate.

Genes annotated directly (1):
- KAR3 (Kar3p): acts upstream of or within, IEA

Identifier: GO:1990942
Synonyms: kinetochore retrieval; metaphase chromosome retrieval to the spindle pole body; microtubule sliding involved in kinetochore retrieval; microtubule sliding involved in metaphase chromosome retrieval to the spindle pole body; microtubule sliding involved in sister kinetochore recapture; sister kinetochore recapture
Parent terms: is a chromosome localization; part of mitotic metaphase chromosome alignment
